Organism: Homo sapiens
Source: Harmonizome dataset CCLE Cell Line Gene Expression Profiles
Set type: cell line
Association: gene-cell line associations by differential expression of gene across cell lines
Measurement: gene expression by microarray

High expression (310):
OTC, FBXL6, KIF9, DEFA6, ERICH4, OR51E1, SLC52A2, REG3A, DNAAF11, KCNQ1, MT1G, NEUROG3, PAX4, DEFA5, CBLIF, CDX1, NUFIP1, GRK1, SEC23B, NAALADL1, CLPS, CKMT2, CLCN2, CEACAM8, ANXA13,
TM4SF4, MIPEP, EPHB3, MALRD1, CCL25, SEMG1, GPD1, SLC6A20, UCHL3, TACR2, PPP3R2, SNTG1, SPINK4, SLC7A9, OLFM4, STARD13, CHP2, AKR7A3, LAD1, SSUH2, MTIF3, SUCLA2, DPEP1, NR1I2, RETNLB,
ABHD13, THEM6, SLC17A4, GPX2, ASCL2, LINC01558, SLC5A1, TMEM45B, PLEKHJ1, LOC151484, CRYGN, RBM19, CALY, KDM5C, CLDN15, NOX1, SI, MEP1A, LINC00543, CEL, CYP3A4, CES2, VWA8, TSPAN8, APOBEC1,
IL22RA1, ISM2, PRAP1, ACSL6, MYO1A, LRRC55, TLDC2, NAT8B, AGMAT, KLK15, SLC13A2, TNNC2, CCL24, XPNPEP2, TNFRSF25, MTTP, ABCB1, CDHR2, CA4, ALG5, IL33, CLDN2, ADIPOQ, RAB20, KPNA3,
LRCH1, KRT20, SLC39A5, GUCA2A, DGAT1, CYP2B6, MEP1B, MRPS31, KHK, XRCC4, TRAJ28, LRP4, GUCY2C, SURF6, LOC285740, LOC100506860, EPHB2, ANKRD40CL, RPL27A, SLC12A2, RBP2, DKK4, DNPEP, REEP6, LRRC66,
PLA2G12B, PCBP2, FLJ20712, XPO4, LARGE2, RPS20, RBM27, HSD17B12, MYRFL, SERPINA4, SLC46A3, KLK1, GLOD5, IL17RE, GSS, MLEC, CHST13, CCDC196, LINC00475, SAMD5, FABP1, C3orf85, LOC441179, TOMM34, CCNO,
NLRP6, KCNJ9, SLC38A11, MOGAT3, CHST5, SLC67A1, RFX6, BTNL8, APOA2, LOC730102, C2, CLDN3, NUDT15, CDH17, LGALS4, GIPC2, FASTKD5, PRAC1, MKKS, TM4SF20, NAGS, EVPL, AKR1C4, NR0B2, ARSL,
B3GNT8, UBE2DNL, NHERF4, CHCHD7, KRTAP3-3, CIDEC, GMDS, GLS2, RBBP8NL, SOWAHA, GATD1, HNF4G, GC, BTN1A1, TXLNG, SUGT1, SLC39A4, TSC22D1, IFT88, ACE2, PRKACG, ADGRG7, SLC35C1, RAB15, TBX10,
CYP2J2, VWA5B2, GFUS, CABP1, LNX2, MTIF2, TMT1B, TRABD2A, NOS3, MUC13, WFDC10A, EMX1, HHLA2, PPP1R1B, MMP20, PROSER1, POMP, PIGU, MYH14, AXDND1, GPR35, GZMB, HNF1A, TBC1D4, TASP1,
TUBAL3, DHRS11, BATF2, EIF6, MUC17, MTRF1, PHETA1, NFS1, PKP3, IQCF2, SLC26A3, ALG14, HSPH1, VIL1, TTR, EPS8L3, CAPN15, ANO9, FREM1, F10, TOP1, CHDH, TM6SF2, MCRIP2, DPP4,
TFF3, PLAC4, ZDHHC11, PRSS3, NEK3, KLK12, MUC2, LOC93432, RBM26-AS1, CDK5RAP1, AIFM3, FAM3D, TPH1, IQCF1, PGGHG, LMO7, CYC1, ZNF57, GPX5, ATP13A2, ADCK5, FAIM2, F9, SAP18, TRMT61A,
RASL11A, MGAT4B, USH1C, FCAMR, ABHD14B, MRPS28, SUCLG1, MRPS22, CDADC1, ADH6, HNF4A, SLCO2B1, LOC339874, CRYL1, MYOM3, NOC4L, LTK, SLC38A3, PRCD, VDR, SLC6A19, BCL2L14, SPATA31F1, ADRM1, MYO15A,
PLS1, JPH1, LAMP1, NAA16, SERPINB6, PPP1R14D, ZNF511, KRT40, ALDOB, ITPA

Low expression (122):
OR10A3, MORF4L1, CARD8, NXNL2, TTBK2, MINDY2, ALG13, LOC340357, PKN1, HLTF, BBS10, APC, LOC90834, PJA2, SPIDR, ZNF75A, HYLS1, PRR3, ZNF22, SLC25A12, BNIP2, PHF1, MECP2, MNS1, KCNE5,
WDR44, FAM50A, LOC100506974, HBE1, CHCHD5, DUT, UBL4A, PGBDF, PSMD10, MORC2, ADAM10, TRAT1, FAM66C, PARP6, EID1, KATNAL1, ZNF385C, HERC1, RNF111, RAB8B, KCNK2, SECISBP2L, VPS35L, CNGA3, CRNN,
SPECC1L, ADAM17, KIAA0513, ZSCAN26, KLHL22, SEPTIN7, FOXE1, CCDC149, BICD1, RBMX2, CTDSPL2, EMC4, NEK1, ERVMER34-1, IMPACT, S100PBP, IDS, SERTAD3, ZNF568, PIGB, FAM220A, PRKAR1A, CHST14, PRKACB, PMM1,
SRPK2, PTGR2, IFNA16, PFKFB1, ATRN, HOOK3, MAGEE1, CUL4B, MORF4L2, ZNF624, ADAMTS3, CHM, LOC100506207, VMA21, LAGE3, HMGN3, CHSY1, DYRK1B, CLC, ARFGAP3, NAT14, ELF2, RTL8A, FNDC1, DDX3Y,
LOC100289092, KLHL5, BEX3, CHIC2, GDI1, GPRASP1, LOC100505715, ADAP2, INTS3, SGSM2, PPP4R1, PJVK, OSTC, MTERF1, CEP70, THBS3, SEC22C, FAM24B, CITED2, BNIP3L, SHISA8, ARPP19

Gene set: SW1463
